# Myopia 23, Autosomal Recessive

Organism: Rattus norvegicus
Source: Rat Genome Database disease ontology annotations
Evidence codes: ISO sequence orthology

Genes annotated directly (1):
- Lrpap1 (LDL receptor related protein associated protein 1): ISO from OMIM; ISO from ClinVar PMID:23830514

Identifier: DOID:9001833
Synonyms: myopia-23; MYP23
Parent terms: is a myopia
